GO term: aspartate 1-decarboxylase activity
Species: Mus musculus
Database: Gene Ontology annotations
Description: Catalysis of the reaction: L-aspartate = beta-alanine + CO2.
Identifier: GO:0004068
Parent terms: is a carboxy-lyase activity
Aspect: molecular function
Evidence codes: EXP inferred from experiment; IEA electronic annotation; ISO sequence orthology

Genes annotated directly (2):
- Gadl1 (glutamate decarboxylase-like 1): enables, EXP PMID:26327310; IEA; ISO
- Csad (cysteine sulfinic acid decarboxylase): enables, EXP PMID:26327310; IEA
